GO term: very-low-density lipoprotein particle assembly
Species: Rattus norvegicus
Database: Gene Ontology annotations
Description: The non-covalent aggregation and arrangement of proteins and lipids in the liver to form a very-low-density lipoprotein particle.
Identifier: GO:0034379
Synonyms: VLDL assembly
Parent terms: is a plasma lipoprotein particle assembly
Aspect: biological process
Evidence codes: IMP mutant phenotype; ISO sequence orthology; ISS sequence or structural similarity

Genes annotated directly (5):
- Ces1d (carboxylesterase 1D): acts upstream of or within, ISO
- Fech (ferrochelatase): acts upstream of or within, ISO
- Lpcat3 (lysophosphatidylcholine acyltransferase 3): involved in, ISS; ISO
- Arf1 (ARF GTPase 1): involved in, IMP PMID:15618550
- Mfsd2a (MFSD2 lysolipid transporter A, lysophospholipid): acts upstream of or within, ISO

Genes annotated directly: involved in, ISO (6):
- Soat1 (sterol O-acyltransferase 1)
- Apob (apolipoprotein B)
- Acsl3 (acyl-CoA synthetase long-chain family member 3)
- Soat2 (sterol O-acyltransferase 2)
- Cideb (cell death-inducing DFFA-like effector b)
- Dgat1 (diacylglycerol O-acyltransferase 1)
